# Lens

Organism: Homo sapiens
Source: Enrichr library Jensen TISSUES
Set type: genes or proteins expressed in a tissue or cell type
Resource: http://tissues.jensenlab.org/

Genes (22):
- CRYGA (crystallin gamma A)
- TXN2 (thioredoxin 2)
- BFSP1 (beaded filament structural protein 1)
- CRYGS (crystallin gamma S)
- HDAC9 (histone deacetylase 9)
- TMEM114 (transmembrane protein 114)
- MIF (macrophage migration inhibitory factor)
- CRYAA (crystallin alpha A)
- GJA8 (gap junction protein alpha 8)
- LIM2 (lens intrinsic membrane protein 2)
- CRYGD (crystallin gamma D)
- ALDH1A1 (aldehyde dehydrogenase 1 family member A1)
- PSIP1 (PC4 and SRSF1 interacting protein 1)
- CRYBB2 (crystallin beta B2)
- GLRX (glutaredoxin)
- TXNIP (thioredoxin interacting protein)
- BFSP2 (beaded filament structural protein 2)
- CRYBB1 (crystallin beta B1)
- TXN (thioredoxin)
- CRYGC (crystallin gamma C)
- CRYBB3 (crystallin beta B3)
- LGSN (lengsin, lens protein with glutamine synthetase domain)
